Kinase: EPHA1 (EPH receptor A1)
Organism: Homo sapiens
Source: PTMsigDB
Category: kinase substrate sites from in vitro kinase-to-phosphosite screens

Substrates and sites (43):
- SEC16A (SEC16 homolog A, endoplasmic reticulum export factor): Y2015
- E9PLY5: Y23
- LMNA (lamin A/C): Y45
- VIM (vimentin): Y53; Y61
- CLINT1 (clathrin interactor 1): Y159
- OCIAD1 (OCIA domain containing 1): Y199
- TJP1 (tight junction protein 1): Y986
- PARD3 (par-3 family cell polarity regulator): Y1043
- CFAP97 (cilia and flagella associated protein 97): Y292
- EPHA1 (EPH receptor A1): Y781
- DPYSL2 (dihydropyrimidinase like 2): Y499
- H2BC13 (H2B clustered histone 13): Y38
- SPTBN1 (spectrin beta, non-erythrocytic 1): Y493
- RBCK1 (RANBP2-type and C3HC4-type zinc finger containing 1): Y220
- TRIP6 (thyroid hormone receptor interactor 6): Y123
- PLEC (plectin): Y3225
- PPP5C (protein phosphatase 5 catalytic subunit): Y119
- PHACTR4 (phosphatase and actin regulator 4): Y631
- ACLY (ATP citrate lyase): Y682
- CDK6 (cyclin dependent kinase 6): Y24
- PNP (purine nucleoside phosphorylase): Y249
- HNRNPM (heterogeneous nuclear ribonucleoprotein M): Y64
- YRDC (yrdC N6-threonylcarbamoyltransferase domain containing): Y278
- PSMA2 (proteasome 20S subunit alpha 2): Y57
- CDK11B (cyclin dependent kinase 11B): Y449
- HNRNPR (heterogeneous nuclear ribonucleoprotein R): Y431
- RPL4 (ribosomal protein L4): Y264
- ARHGAP35 (Rho GTPase activating protein 35): Y1058
- NARF (nuclear prelamin A recognition factor): Y345
- SHMT2 (serine hydroxymethyltransferase 2): Y207
- ARHGAP5 (Rho GTPase activating protein 5): Y1109
- PM20D2 (peptidase M20 domain containing 2): Y314
- TXNRD1 (thioredoxin reductase 1): Y277
- ATG2B (autophagy related 2B): Y264
- STK4 (serine/threonine kinase 4): Y433
- MSH2 (mutS homolog 2): Y172
- CSNK2A2 (casein kinase 2 alpha 2): Y13
- EML4 (EMAP like 4): Y226
- DIDO1 (death inducer-obliterator 1): Y1700
- DSTN (destrin, actin depolymerizing factor): Y82; Y85
- RBM17 (RNA binding motif protein 17): Y214
- CHERP (calcium homeostasis endoplasmic reticulum protein): Y903
- FASN (fatty acid synthase): Y2454
